# response to estrogen

Organism: Homo sapiens
Source: Gene Ontology annotations
Aspect: biological process
Evidence codes: IBA biological aspect of ancestor; IDA direct assay; IEA electronic annotation; IEP expression pattern; ISS sequence or structural similarity; TAS traceable author statement

Any process that results in a change in state or activity of a cell or an organism (in terms of movement, secretion, enzyme production, gene expression, etc.) as a result of stimulus by an estrogen, C18 steroid hormones that can stimulate the development of female sexual characteristics.

Genes annotated directly (21):
- RBBP5 (RB binding protein 5, histone lysine methyltransferase complex subunit): involved in, IDA PMID:16603732
- ESR1 (estrogen receptor 1): involved in, IDA PMID:11581164
- EP300 (EP300 lysine acetyltransferase): involved in, IDA PMID:11581164
- BCAS3 (BCAS3 microtubule associated cell migration factor): involved in, IDA PMID:16617102
- TRIM25 (tripartite motif containing 25): involved in, IDA PMID:22452784; IEA
- SLC34A2 (solute carrier family 34 member 2): involved in, IEP PMID:12893629
- GHRL (ghrelin and obestatin prepropeptide): involved in, IDA PMID:15292338
- ZNF366 (zinc finger protein 366): involved in, IDA PMID:17085477; IBA
- CITED2 (Cbp/p300 interacting transactivator with ED-rich tail 2): involved in, IDA PMID:11581164; IBA
- KMT2D (lysine methyltransferase 2D): involved in, IDA PMID:16603732
- CAV1 (caveolin 1): acts upstream of or within, IDA PMID:12388746
- KRT19 (keratin 19): involved in, IEP PMID:10037815
- GATA3 (GATA binding protein 3): involved in, IEP PMID:10037815
- CD24 (CD24 molecule): involved in, IEP PMID:10037815
- GSTM3 (glutathione S-transferase mu 3): involved in, IEP PMID:10037815
- CYP27B1 (cytochrome P450 family 27 subfamily B member 1): involved in, IDA PMID:15795327
- CITED4 (Cbp/p300 interacting transactivator with ED-rich tail 4): involved in, ISS; IBA; IEA
- WBP2 (WW domain binding protein 2): involved in, IDA PMID:16772533
- ASH2L (ASH2 like, histone lysine methyltransferase complex subunit): involved in, IDA PMID:16603732
- CITED1 (Cbp/p300 interacting transactivator with ED-rich tail 1): involved in, IDA PMID:11581164; TAS PMID:17938205; IBA
- GHRHR (growth hormone releasing hormone receptor): involved in, IDA PMID:9482665

Genes annotated directly: involved in, IEA (24):
- HSP90AA1 (heat shock protein 90 alpha family class A member 1)
- MMP2 (matrix metallopeptidase 2)
- F7 (coagulation factor VII)
- HOXA10 (homeobox A10)
- SLC10A1 (solute carrier family 10 member 1)
- MME (membrane metalloendopeptidase)
- IGFBP2 (insulin like growth factor binding protein 2)
- GBA1 (glucosylceramidase beta 1)
- ARPC1B (actin related protein 2/3 complex subunit 1B)
- DHH (desert hedgehog signaling molecule)
- CCND1 (cyclin D1)
- HOXA11 (homeobox A11)
- OPRK1 (opioid receptor kappa 1)
- MSTN (myostatin)
- BGLAP (bone gamma-carboxyglutamate protein)
- CTNNA1 (catenin alpha 1)
- PRKAA1 (protein kinase AMP-activated catalytic subunit alpha 1)
- RCAN1 (regulator of calcineurin 1)
- GAL (galanin and GMAP prepropeptide)
- SMAD6 (SMAD family member 6)
- SRD5A1 (steroid 5 alpha-reductase 1)
- ARSB (arylsulfatase B)
- MMP14 (matrix metallopeptidase 14)
- EPO (erythropoietin)

Further genes annotated to more specific terms (16):
- AR (androgen receptor)
- ARID5A (AT-rich interaction domain 5A)
- CDK12 (cyclin dependent kinase 12)
- CLDN18 (claudin 18)
- CRHBP (corticotropin releasing hormone binding protein)
- MDM2 (MDM2 proto-oncogene)
- MIR493 (microRNA 493)
- NCOA4 (nuclear receptor coactivator 4)
- OCSTAMP (osteoclast stimulatory transmembrane protein)
- PELP1 (proline, glutamate and leucine rich protein 1)
- RARA (retinoic acid receptor alpha)
- SERPINB9 (serpin family B member 9)
- SFR1 (SWI5 dependent homologous recombination repair protein 1)
- SFRP1 (secreted frizzled related protein 1)
- SP1 (Sp1 transcription factor)
- TRIM24 (tripartite motif containing 24)

Identifier: GO:0043627
Synonyms: response to estrogen stimulus; response to oestrogen stimulus
Parent terms: is a response to hormone
Child terms with annotated genes: cellular response to estrogen stimulus (19)
